Structure: V5R.pppp
Species: Caenorhabditis elegans
Database: WormBase anatomy annotations
Description: post-embryonic cell of pedigree V5R.pppp
Identifier: WBbt:0007472
Parent terms: is a post-embryonic cell

Genes expressed here (1):
- lin-42 (PAS domain-containing protein;Period protein homolog lin-42): WBPaper00003729
